Organism: Homo sapiens
Source: Harmonizome dataset GO Biological Process Annotations 2023
Set type: biological process
Association: gene-biological process associations from curated gene annotations
Measurement: association by literature curation

Genes (12):
- BIRC2 (baculoviral IAP repeat containing 2)
- CEP63 (centrosomal protein 63)
- DDX3X (DEAD-box helicase 3 X-linked)
- GPS2 (G protein pathway suppressor 2)
- NOD2 (nucleotide binding oligomerization domain containing 2)
- PARP10 (poly(ADP-ribose) polymerase family member 10)
- PLAA (phospholipase A2 activating protein)
- PTPN22 (protein tyrosine phosphatase non-receptor type 22)
- SASH1 (SAM and SH3 domain containing 1)
- UBE2N (ubiquitin conjugating enzyme E2 N)
- UBE2V1 (ubiquitin conjugating enzyme E2 V1)
- UBE2V2 (ubiquitin conjugating enzyme E2 V2)

Gene list: regulation of protein K63-linked ubiquitination
Any process that modulates the frequency, rate or extent of protein K63-linked ubiquitination. (Gene Ontology, GO_1900044)
Link: http://amigo.geneontology.org/amigo/term/GO_1900044
